Organism: Caenorhabditis elegans
Source: Gene Ontology annotations
Aspect: biological process
Evidence codes: IBA biological aspect of ancestor; IMP mutant phenotype

Genes annotated directly (2):
- rbg-2 (Rab3 GTPase-activating protein regulatory subunit): involved in, IBA
- clr-1 (Receptor-type tyrosine-protein phosphatase;protein-tyrosine-phosphatase): involved in, IMP PMID:29742100

Further genes annotated to more specific terms (201):
abts-1, acc-1, acc-2, acc-3, acc-4, ace-1, ace-3, acr-10, acr-11, acr-14, acr-15, acr-16, acr-17, acr-18, acr-19, acr-2, acr-20, acr-21, acr-23, acr-24, acr-25, acr-3, acr-5, acr-6, acr-7,
acr-8, acr-9, aex-3, aex-4, atx-3, avr-14, avr-15, best-1, cab-1, casy-1, cat-2, cdk-5, cdka-1, cha-1, cla-1, cle-1, cpx-1, cup-4, dat-1, deg-3, des-2, dgk-1, DH11.5, dhc-1, dhhc-14,
dkf-1, dlg-1, dnj-14, dop-1, dop-2, dop-3, dop-4, dop-5, dop-6, dys-1, eat-2, eat-4, egl-21, egl-3, exp-1, fat-3, gab-1, gar-1, gar-2, gar-3, glc-1, glc-2, glc-4, glr-1, glr-2,
glr-3, glr-4, glr-5, glr-6, glr-7, goa-1, gpb-2, hipr-1, kqt-1, kqt-3, lev-1, lev-8, lgc-1, lgc-10, lgc-11, lgc-12, lgc-13, lgc-14, lgc-15, lgc-16, lgc-17, lgc-18, lgc-19, lgc-20, lgc-21,
lgc-22, lgc-23, lgc-24, lgc-25, lgc-26, lgc-27, lgc-28, lgc-29, lgc-30, lgc-31, lgc-32, lgc-33, lgc-34, lgc-35, lgc-36, lgc-37, lgc-38, lgc-39, lgc-4, lgc-40, lgc-41, lgc-42, lgc-43, lgc-44, lgc-45,
lgc-46, lgc-47, lgc-48, lgc-49, lgc-5, lgc-50, lgc-51, lgc-52, lgc-53, lgc-54, lgc-55, lgc-56, lgc-57, lgc-58, lgc-6, lgc-7, lgc-8, lgc-9, lin-10, lin-7, lis-1, lnp-1, mfsd-6, mod-1, nid-1,
nlg-1, nmr-2, nud-2, octr-1, pbo-5, pbo-6, pkc-1, rab-10, rab-3, rab-5, rbf-1, ric-3, ric-4, ric-7, rpy-1, sec-8, ser-3, ser-6, ser-7, snap-29, snb-1, snf-6, snn-1, snpn-1, snt-1,
snt-2, snt-3, snt-4, snt-5, snt-6, syd-2, T27E4.1, tag-89, tyra-3, unc-10, unc-104, unc-13, unc-17, unc-18, unc-2, unc-29, unc-31, unc-32, unc-37, unc-38, unc-63, unc-64, unc-75, uncp-18, vglu-2,
vglu-3

GO term: synaptic signaling
Cell-cell signaling to, from or within a synapse.
Identifier: GO:0099536
Parent terms: is a cell-cell signaling
Child terms with annotated genes: postsynaptic signal transduction (7); trans-synaptic signaling (197); signal release from synapse (35)
